PMS2P9 (Homo sapiens): relations recorded in curated interaction databases

PMS2P9 interacts with VIRMA (BioGRID) [PMID 29507755].